microRNA set: regulation of neutrophil apoptotic process
Species: Homo sapiens
Database: miEAA, miRPathDB GO Biological process mature

microRNAs (2):
hsa-miR-125b-5p hsa-miR-101-3p
